Organism: Mus musculus
Source: Gene Ontology annotations
Aspect: biological process
Evidence codes: IMP mutant phenotype

Genes annotated directly (1):
- Sec24b (SEC24 homolog B, COPII coat complex component): acts upstream of or within, IMP PMID:19966784

GO term: regulation of establishment of planar polarity involved in neural tube closure
Any process that modulates the rate, frequency, or extent of the establishment of planar polarity involved in neural tube closure, the coordinated organization of groups of cells in the plane of an epithelium that contributes to the closure of the neural tube.
Identifier: GO:0090178
Parent terms: is a regulation of establishment of planar polarity
Regulates: regulates establishment of planar polarity involved in neural tube closure
